Retinoic acid receptors-mediated signaling
Homo sapiens, Harmonizome dataset PID Pathways

Link: http://public.ndexbio.org/#/network/5797691b-6195-11e5-8ac5-06603eb7f303
Set type: pathway
Association: protein-pathway associations from curated pathways
Measurement: association by literature curation

Genes (27):
RARA, RXRG, EP300, CREBBP, HDAC3, AKT1, PRKCA, MAPK1, MNAT1, NCOA3, CDK1, NCOR2, PRKCG, PRKACA, RXRA, MAPK3, MAPK14, CDK7, NRIP1, MAPK8, KAT2B, RBP1, VDR, HDAC1, CCNH,
NCOA1, NCOA2
